Relations of Homo sapiens P2RY8 in curated interaction databases, through Pathway Commons

P2RY8 interacts with ABCA2 (BioGRID) [PMID 33961781]; ABCB8 (BioGRID) [PMID 33961781]; ABHD17B (BioGRID) [PMID 33961781]; ACAD10 (IntAct/BioGRID) [PMID 26186194, 28514442, 33961781]; ACSL1 (BioGRID) [PMID 33961781]; ACVR1B (BioGRID) [PMID 33961781]; AGPAT2 (BioGRID) [PMID 33961781]; AGPAT5 (BioGRID) [PMID 33961781]; ARFGEF1 (BioGRID) [PMID 33961781]; ARMC6 (BioGRID) [PMID 33961781]; ATL2 (IntAct/BioGRID) [PMID 26186194, 28514442, 33961781]; ATL3 (BioGRID) [PMID 33961781]; ATM (IntAct/BioGRID) [PMID 26186194, 28514442, 33961781]; ATP12A (BioGRID) [PMID 33961781]; ATP13A3 (IntAct/BioGRID) [PMID 26186194, 28514442, 33961781]; ATP1A2 (IntAct/BioGRID) [PMID 26186194, 28514442, 33961781]; ATP1A3 (BioGRID) [PMID 33961781]; ATP1A4 (IntAct/BioGRID) [PMID 26186194, 28514442, 33961781]; ATP2A3 (BioGRID) [PMID 33961781]; ATP2B1 (BioGRID) [PMID 33961781]; ATP2B2 (BioGRID) [PMID 33961781]; ATP2B3 (IntAct/BioGRID) [PMID 26186194, 28514442, 33961781]; ATP2B4 (BioGRID) [PMID 33961781]; ATP2C1 (BioGRID) [PMID 33961781]; ATXN10 (BioGRID) [PMID 33961781].
P2RY8 interacts with AUP1 (BioGRID) [PMID 33961781]; B3GAT3 (BioGRID) [PMID 33961781]; BRAT1 (BioGRID) [PMID 26186194, 33961781]; BTAF1 (BioGRID) [PMID 33961781]; C19orf25 (IntAct/BioGRID) [PMID 26186194, 28514442, 33961781]; C2CD2 (BioGRID) [PMID 33961781]; CDKAL1 (BioGRID) [PMID 33961781]; CDS2 (BioGRID) [PMID 33961781]; CHCHD6 (BioGRID) [PMID 33961781]; CHEK2 (BioGRID) [PMID 33961781]; CHP1 (BioGRID) [PMID 33961781]; CIP2A (BioGRID) [PMID 33961781]; CMTM6 (BioGRID) [PMID 33961781]; COG4 (BioGRID) [PMID 33961781]; COQ8B (BioGRID) [PMID 33961781]; CUX1 (BioGRID) [PMID 33961781]; CYBA (BioGRID) [PMID 33961781]; CYFIP2 (BioGRID) [PMID 33961781]; CYP24A1 (BioGRID) [PMID 33961781]; CYP2S1 (BioGRID) [PMID 33961781]; DCK (BioGRID) [PMID 33961781]; DERL1 (BioGRID) [PMID 33961781]; DERL2 (BioGRID) [PMID 33961781]; DGLUCY (BioGRID) [PMID 33961781]; DNAAF5 (BioGRID) [PMID 26186194, 33961781].
P2RY8 interacts with DSG4 (BioGRID) [PMID 26186194]; DUSP14 (IntAct/BioGRID) [PMID 26186194, 28514442]; DYM (BioGRID) [PMID 33961781]; ECHDC1 (BioGRID) [PMID 33961781]; ECPAS (BioGRID) [PMID 33961781]; EDEM3 (BioGRID) [PMID 33961781]; ERAP1 (BioGRID) [PMID 26186194]; ERMP1 (BioGRID) [PMID 33961781]; EVI5L (BioGRID) [PMID 33961781]; EXOC2 (BioGRID) [PMID 33961781]; EXTL3 (BioGRID) [PMID 33961781]; FAM20B (BioGRID) [PMID 33961781]; FAM241B (BioGRID) [PMID 33961781]; FAM8A1 (BioGRID) [PMID 33961781]; FANCA (BioGRID) [PMID 26186194, 33961781]; FANCD2 (BioGRID) [PMID 26186194, 33961781]; FANCG (BioGRID) [PMID 33961781]; FANCI (BioGRID) [PMID 33961781]; FASTKD1 (BioGRID) [PMID 33961781]; FASTKD5 (BioGRID) [PMID 33961781]; FIRRM (BioGRID) [PMID 26186194, 33961781]; GALNT1 (BioGRID) [PMID 33961781]; GBF1 (BioGRID) [PMID 33961781]; GCN1 (BioGRID) [PMID 33961781]; GEMIN4 (BioGRID) [PMID 33961781].
P2RY8 interacts with GFAP (IntAct/BioGRID) [PMID 26186194, 28514442, 33961781]; GNAQ (IntAct/BioGRID) [PMID 26186194, 28514442]; GNAZ (IntAct/BioGRID) [PMID 26186194, 28514442, 33961781]; GOLPH3 (IntAct/BioGRID) [PMID 28514442, 33961781]; GPAT4 (BioGRID) [PMID 33961781]; GPN3 (BioGRID) [PMID 33961781]; H3-7 (IntAct/BioGRID) [PMID 26186194, 28514442, 33961781]; HEATR1 (BioGRID) [PMID 33961781]; HMGCR (BioGRID) [PMID 33961781]; HOOK2 (BioGRID) [PMID 33961781]; HYCC1 (BioGRID) [PMID 26186194]; IFITM3 (BioGRID) [PMID 33961781]; IMMT (BioGRID) [PMID 33961781]; INTS1 (BioGRID) [PMID 33961781]; INTS2 (BioGRID) [PMID 33961781]; IPO11 (BioGRID) [PMID 33961781]; IPO13 (BioGRID) [PMID 33961781]; IPO8 (BioGRID) [PMID 33961781]; KDELR1 (BioGRID) [PMID 33961781]; KDELR3 (BioGRID) [PMID 33961781]; KIAA2013 (BioGRID) [PMID 33961781]; LPGAT1 (BioGRID) [PMID 33961781]; LRRC15 (IntAct/BioGRID) [PMID 26186194, 28514442, 33961781]; MBOAT7 (BioGRID) [PMID 33961781]; METTL9 (BioGRID) [PMID 26186194, 33961781].
P2RY8 interacts with MON2 (BioGRID) [PMID 33961781]; MROH1 (BioGRID) [PMID 33961781]; MSMO1 (BioGRID) [PMID 33961781]; MT-CO1 (BioGRID) [PMID 33961781]; MT-ND1 (IntAct/BioGRID) [PMID 26186194, 28514442]; MTOR (BioGRID) [PMID 33961781]; MTX2 (BioGRID) [PMID 33961781]; NCAPG2 (BioGRID) [PMID 33961781]; NPC1 (BioGRID) [PMID 33961781]; NTSR1 (BioGRID) [PMID 33961781]; NUP205 (BioGRID) [PMID 33961781]; OXA1L (BioGRID) [PMID 33961781]; PEX3 (BioGRID) [PMID 33961781]; PI4KA (BioGRID) [PMID 33961781]; PIGG (BioGRID) [PMID 33961781]; PIGU (BioGRID) [PMID 33961781]; PIK3R4 (BioGRID) [PMID 33961781]; PLEKHG4 (BioGRID) [PMID 26186194]; PPP6R1 (BioGRID) [PMID 33961781]; PRAME (BioGRID) [PMID 33961781]; PSEN1 (BioGRID) [PMID 33961781]; PTDSS2 (BioGRID) [PMID 33961781]; RABL3 (BioGRID) [PMID 33961781]; RARS2 (BioGRID) [PMID 33961781]; RER1 (BioGRID) [PMID 33961781].
P2RY8 interacts with RIF1 (BioGRID) [PMID 33961781]; RNF185 (BioGRID) [PMID 33961781]; RUSF1 (BioGRID) [PMID 33961781]; SAAL1 (BioGRID) [PMID 33961781]; SACM1L (BioGRID) [PMID 33961781]; SAMM50 (BioGRID) [PMID 33961781]; SCAMP2 (BioGRID) [PMID 33961781]; SEC62 (BioGRID) [PMID 33961781]; SERINC1 (IntAct/BioGRID) [PMID 26186194, 28514442, 33961781]; SETX (BioGRID) [PMID 33961781]; SIGMAR1 (BioGRID) [PMID 33961781]; SKIC3 (BioGRID) [PMID 33961781]; SLC1A1 (BioGRID) [PMID 33961781]; SLC30A7 (BioGRID) [PMID 33961781]; SLC39A10 (BioGRID) [PMID 33961781]; SLC39A3 (BioGRID) [PMID 33961781]; SLC39A4 (BioGRID) [PMID 33961781]; SLC39A6 (BioGRID) [PMID 33961781]; SLC4A2 (BioGRID) [PMID 33961781]; SLC5A6 (BioGRID) [PMID 33961781]; SPG7 (BioGRID) [PMID 33961781]; SPNS1 (BioGRID) [PMID 33961781]; STARD3NL (BioGRID) [PMID 33961781]; TAP1 (BioGRID) [PMID 33961781]; TARS2 (BioGRID) [PMID 33961781].
P2RY8 interacts with TELO2 (BioGRID) [PMID 33961781]; TFB2M (BioGRID) [PMID 33961781]; THADA (BioGRID) [PMID 33961781]; TM9SF1 (BioGRID) [PMID 33961781]; TM9SF4 (BioGRID) [PMID 33961781]; TMCO1 (BioGRID) [PMID 33961781]; TMEM11 (IntAct/BioGRID) [PMID 26186194, 28514442, 33961781]; TMEM201 (BioGRID) [PMID 33961781]; TNFAIP2 (BioGRID) [PMID 33961781]; TNPO3 (BioGRID) [PMID 33961781]; TOMM22 (BioGRID) [PMID 33961781]; TTC27 (BioGRID) [PMID 33961781]; TTI1 (BioGRID) [PMID 33961781]; TUBA1A (BioGRID) [PMID 33961781]; TUBA3C (IntAct/BioGRID) [PMID 26186194, 28514442, 33961781]; TUBA3D (IntAct) [PMID 28514442]; TUBGCP2 (BioGRID) [PMID 33961781]; TVP23C (BioGRID) [PMID 33961781]; VKORC1L1 (BioGRID) [PMID 33961781]; VMP1 (BioGRID) [PMID 33961781]; VRK2 (BioGRID) [PMID 33961781]; WFS1 (BioGRID) [PMID 33961781]; XPO4 (BioGRID) [PMID 33961781]; XPOT (BioGRID) [PMID 33961781]; YIF1B (BioGRID) [PMID 33961781].
P2RY8 interacts with YIPF3 (BioGRID) [PMID 33961781]; YIPF5 (BioGRID) [PMID 33961781]; ZDHHC17 (BioGRID) [PMID 33961781].